Organism: Homo sapiens
Source: miEAA, NPInter mature

microRNAs (17):
- hsa-miR-181b-3p
- hsa-miR-186-3p
- hsa-miR-410-3p
- hsa-miR-199a-5p
- hsa-miR-140-3p
- hsa-miR-129-5p
- hsa-miR-18b-5p
- hsa-miR-7-2-3p
- hsa-miR-4782-5p
- hsa-miR-18a-3p
- hsa-miR-4735-5p
- hsa-miR-493-5p
- hsa-miR-369-3p
- hsa-miR-381-3p
- hsa-miR-3129-5p
- hsa-miR-300
- hsa-miR-199b-5p

microRNA set: NDUFA12
